Transcription factor: HOXB13 (homeobox B13)
Species: Homo sapiens
Database: ChEA3 tissue library, prostate
Content: genes co-expressed with the factor in samples of this tissue

Co-expressed genes (300):
SYNE4, CYB561, NECAB3, PLPPR2, SNRPN, ATP6AP1, RUSF1, MAZ, GATA2, TMEM134, PEBP1, POLR3H, PRDX2, HID1, GLYR1, GRINA, TBCD, ZBTB42, HPN, DHRS13, SYNGR2, ATP6V0E2, TTC38, TMEM141, IVD,
MB, CRYL1, DCAF11, CEBPA, MPND, PRKD1, ZG16B, NAAA, DPP7, PATZ1, LRP3, FOLH1, GAMT, PAK4, ERLIN2, LDHD, CNDP2, TNFSF13, MIMS2, CD276, ECH1, SPATA20, AP1M2, ABCA3, SEPTIN5,
DCXR, PITPNA, MED29, DYNLL2, STEAP1, RHBDD3, HAGH, ABCA2, NIPSNAP1, MLLT1, GPRASP2, CAMKK1, MLST8, TLE3, UBB, SLC25A10, RPL29, RAB26, SEZ6L2, NDN, REPIN1, NMRAL1, SH3GLB2, SIGIRR, CKB,
AKAP1, PRR15L, CPT1A, BSCL2, GCAT, DLG3, TKFC, LYNX1, VPS37C, CBX8, ABCD1, TCTA, NDRG3, TADA3, NPDC1, NALF2, CANT1, PSKH1, SCAMP4, PODXL2, BEX3, VPS26B, DYRK1B, GDI1, PTPA,
ADGRL1, FECH, SLC46A1, METTL26, RWDD2A, NME3, RNF208, FAM234A, AP1B1, GUCD1, KAT2A, MAGED1, SRSF8, PIK3R2, CDK20, FOXA1, FAM162A, MAPK8IP1, ACY1, DRG2, THNSL2, SIRT3, TBC1D9B, C20orf96, EPB41L4B,
SARAF, SMPD1, ORMDL3, PGAP3, SMARCD2, CCDC78, PYCR1, TMEM205, COQ8A, POLDIP3, NUDT16L1, C8orf82, KIF1A, PRKCD, DEAF1, CIRBP, RAB3A, EEF1A2, CERS4, CYFIP2, CSAG3, PLEKHB1, SLC33A2, TUT1, NAPA,
MAGEA6, COPG1, LPCAT3, SLC25A11, MAGEA3, MAGEA2, RNF224, RASSF3, NLRX1, RAB1B, TTLL12, ROGDI, FLYWCH2, SSR4, DNAL4, EPHX2, PHYH, MOAP1, HOXC6, KCTD15, APEH, PIP4K2B, ATXN7L3B, DIRAS1, CLUL1,
SMCO4, EXOC3L1, ECHDC3, PFKM, MCCC1, USP19, FANCF, RP11-40A7.2, USP22, TMEM25, TTLL1, TNPO2, NDUFB4, TTLL6, UBFD1, SPON2, HDHD2, COMT, MCRIP2, GRK1, PTK2B, TLE6, TBX1, TAB1, PAGR1,
CSAG1, RPL23, ALOX15, ELMO3, ECHS1, ALDH6A1, PACSIN2, ACAT1, FAM174B, GLOD5, ZNF213, GSC, GABARAP, IGLVIVOR22-1, CYB5A, ZNF358, PLA2G6, ZNF467, RP11-555K2.2, PCCB, ST13, TSPYL1, MARCKSL1, GRHL2, SDR39U1,
FAN1, FAM3A, EDA, HDAC10, EARS2, EEFSEC, IQANK1, CYB5D2, MAOA, CH507-9B2.3, ASPHD1, OSBPL5, C11orf52, RBM15B, RNF187, PRR36, KDM6A, TMEM179B, ARVCF, MLF2, NXPH4, RTL6, RAB3D, PRAC1, SLC35E1,
ANKRD24, PPIL2, ZNF32, DECR2, PRAC2, RAMP1, RPL9P29, HTR2C, MRPS26, TMTC4, TOLLIP, GRK2, VPS51, RPSAP1, EIF2AK1, RPL3, SERF2, ACTL10, CDIPT, C9orf43, ACO2, SMKR1, PGAP2, SPG21, ATP5MC2,
FBXL17, ASMTL, THEM6, APLP1, PPIB, FAM120AOS, ERGIC1, UAP1L1, RP11-677M14.5, OXLD1, GTF3C1, SEPTIN3, JPT2, RTN1, GABRB3, BCOR, UBQLN2, CACFD1, ZIC2, HMG20B, CBS, IZUMO4, TXN2, MID1IP1, SNTA1
